NADPH dehydrogenase (quinone) activity (GO:0008753)
Homo sapiens, miEAA, GO Annotations indirect mature

microRNAs (4):
hsa-miR-155-5p, hsa-let-7d-5p, hsa-miR-1-3p, hsa-miR-124-3p
